Organism: Homo sapiens
Source: Enrichr library Orphanet Augmented 2021
Set type: genes associated with a disease
Resource: http://www.orphadata.org/

Genes (108):
- SLITRK1 (SLIT and NTRK like family member 1)
- CLVS2 (clavesin 2)
- GAP43 (growth associated protein 43)
- STMN4 (stathmin 4)
- GRM3 (glutamate metabotropic receptor 3)
- SPHKAP (SPHK1 interactor, AKAP domain containing)
- RAB3C (RAB3C, member RAS oncogene family)
- KIF5A (kinesin family member 5A)
- ATP2B2 (ATPase plasma membrane Ca2+ transporting 2)
- GFAP (glial fibrillary acidic protein)
- ASTN1 (astrotactin 1)
- OLFM3 (olfactomedin 3)
- OPCML (opioid binding protein/cell adhesion molecule like)
- KCNC1 (potassium voltage-gated channel subfamily C member 1)
- SCRT1 (scratch family transcriptional repressor 1)
- OPALIN (oligodendrocytic myelin paranodal and inner loop protein)
- NCAN (neurocan)
- GRIA2 (glutamate ionotropic receptor AMPA type subunit 2)
- STX1B (syntaxin 1B)
- CNTN2 (contactin 2)
- MAGI2 (membrane associated guanylate kinase, WW and PDZ domain containing 2)
- GABRG1 (gamma-aminobutyric acid type A receptor subunit gamma1)
- TCEAL5 (transcription elongation factor A like 5)
- CTNNA2 (catenin alpha 2)
- SNAP91 (synaptosome associated protein 91)
- SLC8A2 (solute carrier family 8 member A2)
- HTR5A (5-hydroxytryptamine receptor 5A)
- SYP (synaptophysin)
- SCN3B (sodium voltage-gated channel beta subunit 3)
- KCNJ9 (potassium inwardly rectifying channel subfamily J member 9)
- NRXN1 (neurexin 1)
- KCNC2 (potassium voltage-gated channel subfamily C member 2)
- ADGRB3 (adhesion G protein-coupled receptor B3)
- GABRB1 (gamma-aminobutyric acid type A receptor subunit beta1)
- SNCB (synuclein beta)
- SCG3 (secretogranin III)
- CPLX2 (complexin 2)
- GRIA4 (glutamate ionotropic receptor AMPA type subunit 4)
- SCN2A (sodium voltage-gated channel alpha subunit 2)
- SCN9A (sodium voltage-gated channel alpha subunit 9)
- NSG2 (neuronal vesicle trafficking associated 2)
- VSTM2B (V-set and transmembrane domain containing 2B)
- TCEAL6 (transcription elongation factor A like 6)
- TRPM3 (transient receptor potential cation channel subfamily M member 3)
- GABRA1 (gamma-aminobutyric acid type A receptor subunit alpha1)
- NXPH1 (neurexophilin 1)
- RBFOX1 (RNA binding fox-1 homolog 1)
- ATCAY (ATCAY kinesin light chain interacting caytaxin)
- GRIN2B (glutamate ionotropic receptor NMDA type subunit 2B)
- C11orf87 (chromosome 11 open reading frame 87)
- VSTM2A (V-set and transmembrane domain containing 2A)
- SCN1A (sodium voltage-gated channel alpha subunit 1)
- TNR (tenascin R)
- SLITRK3 (SLIT and NTRK like family member 3)
- GRIA1 (glutamate ionotropic receptor AMPA type subunit 1)
- BSN (bassoon presynaptic cytomatrix protein)
- PAK5 (p21 (RAC1) activated kinase 5)
- GRM5 (glutamate metabotropic receptor 5)
- CADM2 (cell adhesion molecule 2)
- PTPN5 (protein tyrosine phosphatase non-receptor type 5)
- LRRTM3 (leucine rich repeat transmembrane neuronal 3)
- SLC1A2 (solute carrier family 1 member 2)
- ATP1B2 (ATPase Na+/K+ transporting subunit beta 2)
- ELAVL3 (ELAV like RNA binding protein 3)
- GAD2 (glutamate decarboxylase 2)
- CACNA1B (calcium voltage-gated channel subunit alpha1 B)
- CA10 (carbonic anhydrase 10 (inactive))
- SRRM4 (serine/arginine repetitive matrix 4)
- ADGRV1 (adhesion G protein-coupled receptor V1)
- SNAP25 (synaptosome associated protein 25)
- ATP2B3 (ATPase plasma membrane Ca2+ transporting 3)
- SCN1B (sodium voltage-gated channel beta subunit 1)
- CELF5 (CUGBP Elav-like family member 5)
- ADGRA1 (adhesion G protein-coupled receptor A1)
- SLC24A2 (solute carrier family 24 member 2)
- AMER2 (APC membrane recruitment protein 2)
- FRRS1L (ferric chelate reductase 1 like)
- GRM1 (glutamate metabotropic receptor 1)
- SLC12A5 (solute carrier family 12 member 5)
- GABRG2 (gamma-aminobutyric acid type A receptor subunit gamma2)
- NEUROD6 (neuronal differentiation 6)
- ACTL6B (actin like 6B)
- PEX5L (peroxisomal biogenesis factor 5 like)
- NTRK3 (neurotrophic receptor tyrosine kinase 3)
- GDAP1L1 (ganglioside induced differentiation associated protein 1 like 1)
- ST8SIA3 (ST8 alpha-N-acetyl-neuraminide alpha-2,8-sialyltransferase 3)
- UNC13A (unc-13 homolog A)
- TMEM130 (transmembrane protein 130)
- ADCYAP1R1 (ADCYAP receptor type I)
- ZDHHC22 (zDHHC palmitoyltransferase 22)
- GABRD (gamma-aminobutyric acid type A receptor subunit delta)
- CAMK2A (calcium/calmodulin dependent protein kinase II alpha)
- HCN1 (hyperpolarization activated cyclic nucleotide gated potassium channel 1)
- RIT2 (Ras like without CAAX 2)
- GRID2 (glutamate ionotropic receptor delta type subunit 2)
- SLITRK2 (SLIT and NTRK like family member 2)
- PPFIA2 (PPFI scaffold protein A2)
- TMEM151B (transmembrane protein 151B)
- SLC6A1 (solute carrier family 6 member 1)
- UNC79 (unc-79 subunit of NALCN channel complex)
- SYNPR (synaptoporin)
- CACNG3 (calcium voltage-gated channel auxiliary subunit gamma 3)
- PSD2 (pleckstrin and Sec7 domain containing 2)
- CELF4 (CUGBP Elav-like family member 4)
- ANKS1B (ankyrin repeat and sterile alpha motif domain containing 1B)
- SLC17A6 (solute carrier family 17 member 6)
- CNTNAP5 (contactin associated protein family member 5)
- MMD2 (monocyte to macrophage differentiation associated 2)

Set: Generalized epilepsy with febrile seizures-plus ORPHA:36387
